positive regulation of growth (GO:0045927)
Drosophila melanogaster, FlyEnrichr library GO Biological Process GeneRIF Predicted zscore

Set type: genes predicted for the term from their co-expression with genes already linked to it

Genes (21):
ec Cbp80 ed egg dlp shg fz wls Wnt5 pzg Tollo rump Inx2 Chro N sinu wg Inx3 ihog ci CtBP
